Set: MP_ABNORMAL_CIRCULATING_LACTATE_LEVEL
Species: Mus musculus
Database: MSigDB 2026.2.Mm, Mammalian Phenotype Ontology
Description: any anomaly of the amount of lactate in the blood which is produced from pyruvate by lactate dehydrogenase
Exact source: MP:0013403

Members (33):
- Adck2 (aarF domain containing kinase 2)
- Atpaf1 (ATP synthase mitochondrial F1 complex assembly factor 1)
- Bcs1l (BCS1 homolog, ubiquinol-cytochrome c reductase complex chaperone)
- Cebpd (CCAAT/enhancer binding protein delta)
- Ednrb (endothelin receptor type B)
- Esrrg (estrogen-related receptor gamma)
- Ethe1 (ethylmalonic encephalopathy 1)
- Foxk2 (forkhead box K2)
- Hacd2 (3-hydroxyacyl-CoA dehydratase 2)
- Immt (inner membrane protein, mitochondrial)
- Klf15 (Kruppel-like transcription factor 15)
- Lmna (lamin A)
- Mcu (mitochondrial calcium uniporter)
- Micu1 (mitochondrial calcium uptake 1)
- Mlxip (MLX interacting protein)
- Mpc2 (mitochondrial pyruvate carrier 2)
- Mpv17 (MpV17 mitochondrial inner membrane protein)
- mt-Co1 (cytochrome c oxidase I, mitochondrial)
- mt-Tl1 (tRNA leucine 1, mitochondrial)
- Oxct1 (3-oxoacid CoA transferase 1)
- Pck1 (phosphoenolpyruvate carboxykinase 1, cytosolic)
- Pdk4 (pyruvate dehydrogenase kinase, isoenzyme 4)
- Pfkm (phosphofructokinase, muscle)
- Polg (polymerase (DNA directed), gamma)
- Pptc7 (PTC7 protein phosphatase homolog)
- Scg5 (secretogranin V)
- Slc13a5 (solute carrier family 13 (sodium-dependent citrate transporter), member 5)
- Slc25a4 (solute carrier family 25 (mitochondrial carrier, adenine nucleotide translocator), member 4)
- Sod2 (superoxide dismutase 2, mitochondrial)
- Txnip (thioredoxin interacting protein)
- Ucp2 (uncoupling protein 2 (mitochondrial, proton carrier))
- Uqcc6 (ubiquinol-cytochrome c reductase complex assembly factor 6)
- Wdr45 (WD repeat domain 45)
